# PMC7198491-41598 2020 64311 MOESM5 ESM.xlsx-F99 - P0 V P4 Down-target Id

Organism: Homo sapiens
Source: Enrichr library Rummagene signatures
Set type: gene sets mined from supplementary tables of open-access papers
Resource: https://rummagene.com/

Labelled down (990):
PLEKHG1 PTTG1 FSBP NUCKS1 ARVCF CA14 RPL36A SIPA1 CCNB1IP1 MAP2 PDZD2 SOCS3 GTF2IRD2 RERG BEX2 PLSCR1 RAB17 NRM FADS1 PLD1 BGN RTKN MACROH2A2 TRAF5 DYNC2I2
PTMA ECRG4 RAB11FIP2 TAF1B ENPP1 PPM1E CADM4 MARCHF3 SMARCA5 CHKA SERPING1 TTC19 MIX23 ZNG1F TSPAN9 TENT5C WDR33 BMP3 DTX4 KHDRBS3 GALNT14 AK5 REPS2 PYHIN1 POLR2G
SORBS1 H3-5 CRAMP1 FABP5 CEBPZ C4A FADS2 ALYREF PBXIP1 XXYLT1 POU6F2 B4GALNT4 RPL39 MIDEAS SERPINA3 RPS6 MIS18BP1 TMEM176A POLI GLDC MACROD1 TAC3 GXYLT2 BCL3 ALDH7A1
SLC4A11 EIF3F WDR35 TGFB3 DNM1 POLR2M RAB30 NCOA7 DEAF1 CHST5 SREBF1 CISD2 PCDHGB7 CLDND1 CHST14 RBM7 THRA MIF4GD SIAH1 EFNA1 COL6A3 TYMS SIRT1 NDNF CENPF
SKA2 B3GNT7 IFNAR2 PAN2 OTUD4 TOP1MT LIX1L NTN1 HIF1A ARL6IP1 IREB2 SMAD5 SOBP SUCO MAFB RIN2 PTGDS SERINC5 SMIM19 POGLUT3 TMEM97 ATAD1 PDPN ITGA9 TSEN15
FOXM1 CNOT6L CPQ CCNG2 BTG3 SPRY1 ARPIN CLMN PLXNB1 TCF7L1 HNRNPD FGF10 SPINT1 EFTUD2 NHLRC3 ALKBH7 SNX30 SVBP NHSL3 SELENOP NUP54 H3-3A FOXO1 EDNRB NASP
ALCAM LRATD2 IL18BP SNCA FKBP5 IMMP1L COQ10A PAFAH1B3 MLLT10 EPC2 CD302 COL8A2 BCL2L11 LPCAT4 WDR59 PLXDC2 AKR1C2 TMTC4 TPT1 VANGL2 MMP17 CSGALNACT1 NUP37 TMEM220 PRPF38A
APOD GSDMD TMEM204 CENATAC RAB20 SNX14 NFATC3 PARP1 TMEM123 KDM4B ETS1 LAMA5 GNA13 ATAT1 ZNG1B CGNL1 PDGFB OLFML1 GPBP1 NSA2 SMCHD1 TP53I11 POFUT4 LRIG3 ADNP
WASF1 MRPL39 E2F5 ANGEL2 RORA KLF3 BEX1 DENND2B SOWAHA SAFB KYAT3 PITX2 NNT BAHCC1 RSBN1L SEPTIN8 ZBTB1 CPXM1 MIER3 USP1 RPL21 GTF3C4 CHST6 WDR54 SALL2
TIMM9 PLD2 FAM76B CHKB LSR ICAM1 MYLIP SULF2 RAP1GAP SCARA3 SLC22A17 PLEKHH1 BRIX1 CTDSPL2 SFRP1 USP28 LSM14A CDKN3 SLC36A4 HMGB1 N4BP2L2 QKI FBLN1 SLC25A29 DUT
KCTD3 SUZ12 KAZN GPC3 TMEM130 PRR3 NIN CDC20 MDK ARGLU1 CPVL APOE LRRN1 CASP7 KRR1 COL4A4 PRC1 AKAP13 ADGRA2 RNF150 TRAM1 HNRNPA3 EIF4B ABLIM1 YEATS2
SOX12 MAN1A1 XRN2 PSIP1 DHFR2 PPIL3 DDX17 CHST1 SVEP1 TMTC2 EBF4 TULP4 NUP107 ZNF521 IL10RB ANLN CDK14 RRM2 ATP1B1 KIF26B SIGIRR STK32B FNBP4 ITGB4 FOSL2
TGFB2 ATP5PO ZBTB7C GUSB MAF RBM17 SENP1 H1-10 ZNF280D XYLT1 SBNO2 SERPINB9 HMGB2 MAL FAM110B IGF1 KCTD15 FXN CCDC28B GPC4 FRMD3 PNPT1 IFT81 AKR1C1 GABPB1
ERCC4 TAB1 SNX5 OSTC ZNF423 GLB1L SLC27A5 GGH CHSY1 ARF5 MAP3K5 TSKU PDPR MLLT3 MCMBP UBE2C ZNF362 C1RL MYH10 CYYR1 MMAB GDF5 SEMA4C FKBP7 GGA2
ZNF385A FCGRT SCNN1A DERA ING4 SETMAR SLC39A1 DISP1 NUDCD2 SNRPF SEC11A LSM2 ADGRL2 KPNA2 HNRNPA1 EGFL6 OBSL1 CYTL1 SMC1A SLC6A6 TMEM94 UBTD2 CSRP2 PTGFRN INTS7
PRPF39 FGFR2 SLC25A40 MAP4K3 ZNG1C BMPR1A ADRB2 EFS LRP4 FJX1 DAAM2 SERPINA5 PSME1 EEF1A1P5 STON2 LBR ARHGAP11A EDNRA CDKN2C MT2A ELF2 TMEM160 RPL10A TMPO PC
ATAD2 CCNB1 FARP1 ARID2 SUSD2 MACROH2A1 RNF2 LRIG1 POLD1 CLK1 GCHFR VPS54 C1QL1 MREG NOP53 HNRNPF ZSCAN2 TRIB2 COX7C HNRNPA1L3 PPWD1 FBL CRLF1 USP3 CCDC14
OGDHL WSB1 CDKN1B PPT1 CDK2 THAP12 NUP58 TNNC1 GMPR EIF3E PRPSAP1 FABP5P3 DBP MSH6 KLHL29 SORBS2 ACYP1 PTTG2 HOOK3 RDH10 CHRNA5 ATXN1L DDX31 SRPX SNRPE
NUMA1 KBTBD2 TMEM268 SDC2 ZNF395 MTERF2 ELOVL5 NUAK2 EMX2 VLDLR DENND5B CXADR AKR1C4 AASS SLC12A2 CLK2 TRPS1 CDK1 CYRIB AEBP1 DVL2 CD83 C4B NCAPD2 C1R
TSN RBM12B CD24 NIFK KIF20A DCLK2 TM7SF2 TMCC3 CELSR2 SHMT1 WTIP SERPINF1 RFLNB RPS4X SLC40A1 SPTSSA DNAJC18 H2AZ2 WDR82 CDC42SE2 PAIP1 SPATA6 AQR NCK2 BCAM
CLEC2D GLCE FAM169A SOCS2 TIAM2 SH3BP1 TRIM59 AXIN2 TPT1P8 PHLPP1 DYNLT2B RBP1 NCBP3 CDC42EP5 RBMX RASSF4 LRRCC1 RBIS ANP32E LMNB1 RAPGEF1 CYP27A1 TIA1 PRPF40B ADSS1
SIX5 KIFC3 SSRP1 PTPRS SH3BP2 MARCKSL1 ADCY3 IFITM3 TSTD2 C2 HOMER1 RMND5A MAGI3 MXRA8 FOXRED2 CEP57 NR1D2 ZFP62 AFAP1L2 RPL39L EML4 MED4 SEPTIN4 DNAJC17 MAN1C1
COL4A3 CNTNAP1 BCL6 CD248 CRLS1 RPS2 GLT8D2 ARNT2 PCDH7 MEX3A RPL26L1 TNFRSF25 ITPKB SEMA4B LAPTM4B MSL2 NSMCE4A GOLGA7 NIPSNAP2 FUOM ABHD17B CDC25B RPS15A TMC6 ALDOC
SEMA3F ZNF3 PNISR SINHCAF SEMA3B PROSER1 LONRF1 SNED1 SKP2 RAB11FIP1 RNF13 COL6A1 PIK3CD PELI1 CHRNB1 CTCF SPON1 RFC4 SCD BIRC5 GMPS STEAP4 DPYSL3 LAMP3 TSC22D1
WLS RPS20 ARG2 FGD1 PCDHGC3 ACAT2 PHYHD1 MGME1 H6PD OLFML3 CCDC117 DRC11 SLC37A4 COL6A2 LIMD2 THBD RASSF3 NPNT PATL1 TFAM TGFBR3 PCIF1 BTAF1 ACBD7 CEBPD
CASP3 WDR27 TMEM68 MBD3 PCDH18 RPL3 CDON B4GALT1 IL13RA1 PPP4R3B ZNF644 ABHD17C CRY1 NCAM1 SGPL1 PRMT6 GALK1 COLEC12 CAMK2N1 MAGOH SLC25A25 BLMH OPN3 FAHD2B CAPN6
RUNX1T1 SLC25A13 TMEM88 PTMS TBC1D5 ZNF770 PPIC RPL9 DEK PLPP3 ATP1A1 KAT6A CPNE2 STMN1 EPHB4 CFI WNT5A MIMS2 UBA7 WASL GCFC2 CIRBP SV2A ITM2C PRDM5
PCOLCE ERCC8 PCCA CEMIP CCDC126 PODNL1 LSM5 GLE1 TOP2B MTF2 KIAA1549 TPX2 LACTB2 CCDC97 EFNA4 FAAP100 CKS1B PATZ1 TCF7L2 SMAD1 HPF1 FBLN7 ANKRD10 ZNF740 CEMIP2
PDGFRB JADE1 RAMP2 ALDH1A2 ACSL3 NID1 ADAM17 CBX3 CPT1A PLK1 AQP1 RASL11A CENPU SPAG5 THBS2 MED28 GAB1 RPS3A UNC93B1 EXOSC9 ANAPC16 LSM8 EFNA5 ATF1 SMAD6
CPNE8 SEMA6D TMEM178A SERTAD4 HEXD TMEM119 IFITM2 TBL1XR1 TFAP2B CPNE1 LMX1B ZNG1A SYNE2 PHF2 MATN2 RSBN1 PCMTD2 SNX4 MEGF10 MFAP2 CTDSP2 TWIST1 CDCA7L GEMIN2 SLC8B1
IFITM1 ZNF189 PBX1 WWC1 COL12A1 ROM1 OSMR DMKN ZMYM2 AGPAT5 EIF3L MATCAP2 RAB11FIP3 TGFBRAP1 SHISA5 NR2C1 ETNPPL KIAA1217 TMEM132A C4B_2 SFPQ MAML1 PAQR8 TM4SF4 NMI
NATD1 PIM3 DNMT3A TMEM101 PIBF1 GMDS GTF2IRD2B AKR1C3 INIP PRR11 MT1X CACNB4 NHSL1 POGZ RPL34 PANK3 CLK4 MAPK4 NCK1 RBM38 TGIF2 PTTG3P ST6GAL1 ZBED5 NPHP4
TSPAN6 ADGRA3 CREBBP FGF13 KLHL5 PCLAF NREP RCC2 PCP4 HDAC6 TOP2A SMARCB1 MYO15B RPS8 RASSF2 NDRG2 PCSK6 ANP32B PDZRN4 SERPINI1 STMP1 SLC27A3 DENND2A SLC2A1 STRBP
TLR2 DHFR BRD1 CHAMP1 PANX1 HMGB3 ERF SMARCD1 TULP3 ERG GPCPD1 PDZRN3 NFATC4 PHF10 IL11RA PMS1 KCNK5 PIP5K1B NUDT3 VWA5A BRD3 CDH23 PKNOX2 PRKRA LDLRAD3
CHI3L1 FAHD2A HYAL1 LYRM4 SMC4 PHF14 NAA40 NUP85 NRAS STXBP2 ETV6 RNF139 RAB3IL1 ZNG1E PABPN1 TCF3 FHIT ZCCHC3 CFB RPS23 TCF4 ARHGAP12 PXMP2 SMC3 ZNF618
PRDM2 SH3BP4 OLFML2B TTYH3 MNDA CHSY3 ERMP1 NRGN CADPS2 KMT5B RBM5 EPC1 COMMD2 CCDC57 ANK1 GNG4 SOX4 DIP2B FOXC1 TIFA RPL7 ARHGAP29 CNOT6 CASD1 CD74
FMR1 SNN MEX3D BTF3L4 ITPR1 RPL26 KCTD12 ARL6IP6 TMEM8B TMEM64 RIF1 CHD1 EGLN3 ANGPTL7 NARF GGCT ZNF292 RPL5 PCF11 ZNF710 FGF9 CFAP97 SMC5 SHF PTK7
HNRNPA1L2 SMO NUSAP1 EFNB3 MCM3 COA5 CA2 NAT14 LHFPL6 ZFP36L2 VHL MIS12 CRB2 IRF2 INSIG1 ETS2 HAUS4 ZNF22 PDGFA RBBP7 SMARCAD1 RNF213 NUDCD1 AUTS2 TBCA
TBX2 NYNRIN THBS4 CIB2 CTDSPL TSPAN15 APLN CLPX ARL5A DUSP23 MSH2 POU3F3 TAF11 STAT3 HNRNPDL IDH2 SLC20A2 CDKN1C DLG3 EEF1A1 HMGN2 POLD3 HSD3B7 ZFHX4 THAP11
PHC1 NECTIN3 NFIA NUP160 REV3L TEAD4 PSMB9 TRAF4 NAP1L1 MED13 FZD1 RPS9 PAXBP1 CADM1 DCAF15

Study: PMC7198491
